Set: B4GALT7-related spondylodysplastic Ehlers-Danlos syndrome ORPHA:75496
Species: Homo sapiens
Database: Enrichr library Orphanet Augmented 2021
Set type: genes associated with a disease
Resource: http://www.orphadata.org/

Genes (101):
- FAM174C (family with sequence similarity 174 member C)
- FPGS (folylpolyglutamate synthase)
- IFRD2 (interferon related developmental regulator 2)
- OGFOD2 (2-oxoglutarate and iron dependent oxygenase domain containing 2)
- CHID1 (chitinase domain containing 1)
- AMDHD2 (amidohydrolase domain containing 2)
- RNF126 (ring finger protein 126)
- THAP7 (THAP domain containing 7)
- ADCK5 (aarF domain containing kinase 5)
- ZFPL1 (zinc finger protein like 1)
- YIPF2 (Yip1 domain family member 2)
- FASTK (Fas activated serine/threonine kinase)
- TMEM161A (transmembrane protein 161A)
- TPRA1 (transmembrane protein adipocyte associated 1)
- WDR18 (WD repeat domain 18)
- SLC35C1 (solute carrier family 35 member C1)
- SLC52A2 (solute carrier family 52 member 2)
- OGFOD3 (2-oxoglutarate and iron dependent oxygenase domain containing 3)
- SCYL1 (SCY1 like pseudokinase 1)
- RFNG (RFNG O-fucosylpeptide 3-beta-N-acetylglucosaminyltransferase)
- PGAP6 (post-GPI attachment to proteins 6)
- ATG101 (autophagy related 101)
- RRP9 (ribosomal RNA processing 9, U3 small nucleolar RNA binding protein)
- SHARPIN (SHANK associated RH domain interactor)
- DGCR6L (DiGeorge syndrome critical region gene 6 like)
- ARFGAP1 (ARF GTPase activating protein 1)
- E4F1 (E4F transcription factor 1)
- DUS1L (dihydrouridine synthase 1 like)
- NME3 (NME/NM23 nucleoside diphosphate kinase 3)
- ABCB8 (ATP binding cassette subfamily B member 8)
- YIF1A (Yip1 interacting factor homolog A, membrane trafficking protein)
- GFER (growth factor, augmenter of liver regeneration)
- ADRM1 (ADRM1 26S proteasome ubiquitin receptor)
- PUSL1 (pseudouridine synthase like 1)
- CHMP1A (charged multivesicular body protein 1A)
- DOHH (deoxyhypusine hydroxylase)
- NAGLU (N-acetyl-alpha-glucosaminidase)
- NOC4L (nucleolar complex associated 4 homolog)
- CTU2 (cytosolic thiouridylase subunit 2)
- ADPRS (ADP-ribosylserine hydrolase)
- TRMT61A (tRNA methyltransferase 61A)
- ZNF408 (zinc finger protein 408)
- NTMT1 (N-terminal Xaa-Pro-Lys N-methyltransferase 1)
- RPUSD1 (RNA pseudouridine synthase domain containing 1)
- TMEM115 (transmembrane protein 115)
- HSPBP1 (HSPA (Hsp70) binding protein 1)
- B3GAT3 (beta-1,3-glucuronyltransferase 3)
- RBM42 (RNA binding motif protein 42)
- WDR24 (WD repeat domain 24)
- RHBDD3 (rhomboid domain containing 3)
- TSSC4 (tumor suppressing subtransferable candidate 4)
- MPG (N-methylpurine DNA glycosylase)
- GMPPB (GDP-mannose pyrophosphorylase B)
- LYPLA2 (lysophospholipase 2)
- DUS3L (dihydrouridine synthase 3 like)
- SLC35B2 (solute carrier family 35 member B2)
- ZNRD2 (zinc ribbon domain containing 2)
- NUBP2 (NUBP iron-sulfur cluster assembly factor 2, cytosolic)
- GPAA1 (glycosylphosphatidylinositol anchor attachment 1)
- SNAPC2 (small nuclear RNA activating complex polypeptide 2)
- SSNA1 (SS nuclear autoantigen 1)
- SIRT6 (sirtuin 6)
- NCLN (nicalin)
- FBXL6 (F-box and leucine rich repeat protein 6)
- CHPF2 (chondroitin polymerizing factor 2)
- LRRC14 (leucine rich repeat containing 14)
- TMEM150A (transmembrane protein 150A)
- GMPPA (GDP-mannose pyrophosphorylase A)
- ANTKMT (adenine nucleotide translocase lysine methyltransferase)
- FAAP100 (FA core complex associated protein 100)
- SLC75A1 (solute carrier family 75 member 1)
- SLC33A2 (solute carrier family 33 member 2)
- JMJD4 (jumonji domain containing 4)
- LMAN2 (lectin, mannose binding 2)
- HGH1 (HGH1 cochaperone)
- DDX49 (DEAD-box helicase 49)
- SLC38A10 (solute carrier family 38 member 10)
- MYDGF (myeloid derived growth factor)
- METTL26 (methyltransferase like 26)
- B4GALT7 (beta-1,4-galactosyltransferase 7)
- PGLS (6-phosphogluconolactonase)
- COPE (coat protein complex I subunit epsilon)
- TMED9 (transmembrane p24 trafficking protein 9)
- SLC39A13 (solute carrier family 39 member 13)
- TRMT2A (tRNA methyltransferase 2A)
- RCE1 (Ras converting CAAX endopeptidase 1)
- URM1 (ubiquitin related modifier 1)
- SDF4 (stromal cell derived factor 4)
- SCAMP3 (secretory carrier membrane protein 3)
- HACL2 (2-hydroxyacyl-CoA lyase 2)
- TELO2 (telomere maintenance 2)
- TARBP2 (TARBP2 subunit of RISC loading complex)
- LMF2 (lipase maturation factor 2)
- INTS5 (integrator complex subunit 5)
- MOGS (mannosyl-oligosaccharide glucosidase)
- TP53I13 (tumor protein p53 inducible protein 13)
- MRPL38 (mitochondrial ribosomal protein L38)
- TBL3 (transducin beta like 3)
- GPS1 (G protein pathway suppressor 1)
- JOSD2 (Josephin domain containing 2)
- ZNHIT2 (zinc finger HIT-type containing 2)
